Transcription factor: Myc
Species: Drosophila melanogaster
Database: TransmiR v3, literature

Activated microRNAs (2):
- dme-mir-305: drosophila larvae, ChIP; PMID 37639481
- dme-mir-277: S2 cells, ChIP, Luciferase reporter assay; PMID 32810129

Regulated microRNAs, direction not stated (6):
- dme-bantam: PMID 21333734
- dme-mir-276a: PMID 21333734
- dme-mir-279: drosophila larvae, ChIP; PMID 37639481
- dme-mir-283: drosophila larvae, ChIP; PMID 37639481
- dme-mir-2a-1: drosophila larvae, ChIP; PMID 37639481
- dme-mir-8: drosophila larvae, ChIP; PMID 37639481
